Organism: Saccharomyces cerevisiae
Source: YeastEnrichr library GO Biological Process 2018
Set type: genes annotated to a Gene Ontology biological process

Genes (38):
EDC2 HUL4 RRP4 POP6 BRE1 RRP6 POP5 IPK1 TUL1 HUL5 HEL1 POP3 TIS11 POP2 MET30 HBS1 POP8 NAB3 EDC1 HEL2 HTZ1 TRF5 UBC7 APC9 CSL4
JSN1 NRD1 RMP1 HRB1 RUB1 DCP2 ASR1 DBP2 TOM1 POP4 POP7 APC5 UFD2

Set: NOT3
